microRNA set: ABC-type vitamin B12 transporter activity (GO:0015420)
Species: Homo sapiens
Database: miEAA, GO Annotations indirect mature

microRNAs (28):
hsa-let-7b-5p, hsa-miR-1-3p, hsa-miR-125b-5p, hsa-miR-1291, hsa-miR-1323, hsa-miR-134-5p, hsa-miR-145-5p, hsa-miR-16-5p, hsa-miR-1825, hsa-miR-199a-5p, hsa-miR-199b-5p, hsa-miR-224-5p, hsa-miR-23b-3p, hsa-miR-26b-5p, hsa-miR-3180-5p, hsa-miR-339-5p, hsa-miR-345-5p, hsa-miR-361-3p, hsa-miR-484, hsa-miR-5195-3p, hsa-miR-520d-5p, hsa-miR-524-5p, hsa-miR-548o-3p, hsa-miR-5582-3p, hsa-miR-615-3p,
hsa-miR-7-5p, hsa-miR-9-5p, hsa-miR-98-5p
